GO term: Golgi medial cisterna
Species: Xenopus laevis
Database: Gene Ontology annotations
Description: The middle Golgi cisterna (or cisternae).
Identifier: GO:0005797
Synonyms: Golgi apparatus medial cisterna
Parent terms: is a Golgi cisterna
Aspect: cellular component
Evidence codes: IEA electronic annotation

Genes annotated directly (2):
- b3galt6.L (Beta-1,3-galactosyltransferase 6 L homeolog): located in, IEA
- b3galt6.S (Beta-1,3-galactosyltransferase 6 S homeolog): located in, IEA
